microRNA set: glycine betaine transport (GO:0031460)
Species: Homo sapiens
Database: miEAA, GO Annotations indirect mature

microRNAs (7):
- hsa-miR-125b-5p
- hsa-miR-98-5p
- hsa-miR-30a-3p
- hsa-miR-342-3p
- hsa-miR-375-3p
- hsa-miR-193b-3p
- hsa-miR-335-5p
